Organism: Sus scrofa
Source: Gene Ontology annotations
Aspect: molecular function
Evidence codes: IEA electronic annotation

Genes annotated directly (1):
- LRRK2: enables, IEA

GO term: GTP-dependent protein kinase activity
GTP dependent catalysis of the reaction: ATP + a protein serine/threonine = ADP + protein serine/threonine phosphate.
Identifier: GO:0034211
Parent terms: is a protein serine/threonine kinase activity
